GO term: riboflavin binding
Species: Homo sapiens
Database: Gene Ontology annotations
Description: Binding to riboflavin.
Identifier: GO:1902444
Parent terms: is a anion binding; is a heterocyclic compound binding
Aspect: molecular function
Evidence codes: IBA biological aspect of ancestor

Genes annotated directly (1):
- RTBDN (retbindin): enables, IBA
